Organism: Candida parapsilosis CDC317
Source: Gene Ontology annotations
Aspect: biological process
Evidence codes: IEA electronic annotation

Genes annotated directly (1):
- CDC42 (Rho family GTPase): acts upstream of or within, IEA

Further genes annotated to more specific terms (2):
CBK1, YPT31

GO term: regulation of exocytosis
Any process that modulates the frequency, rate or extent of exocytosis.
Identifier: GO:0017157
Parent terms: is a regulation of vesicle-mediated transport; is a regulation of secretion by cell
Regulates: regulates exocytosis
Child terms with annotated genes: positive regulation of exocytosis (2)
